Organism: Canis lupus familiaris
Source: Gene Ontology annotations
Aspect: biological process
Evidence codes: IEA electronic annotation

Genes annotated directly (2):
- BMP10 (bone morphogenetic protein 10): involved in, IEA
- SMAD4 (SMAD family member 4): involved in, IEA

GO term: positive regulation of cell proliferation involved in heart morphogenesis
Any process that activates or increases the frequency, rate or extent of cell proliferation involved in heart morphogenesis.
Identifier: GO:2000138
Parent terms: is a positive regulation of cell population proliferation; is a regulation of cell proliferation involved in heart morphogenesis
Regulates: positively regulates cell proliferation involved in heart morphogenesis
